Gene list: cdc25b
Organism: Homo sapiens
Source: Harmonizome dataset GeneRIF Biological Term Annotations
Set type: biological term
Association: gene-biological term associations from literature-supported statements describing functions of genes
Measurement: association by literature curation
cell division cycle 25B. CDC25B is a member of the CDC25 family of phosphatases. CDC25B activates the cyclin dependent kinase CDC2 by removing two phosphate groups and it is required for entry into mitosis. CDC25B shuttles between the nucleus and the cytoplasm due to nuclear localization and nuclear export signals. The protein is nuclear in the M and G1 phases of the cell cycle and moves to the cytoplasm during S and G2. CDC25B has oncogenic properties, although its role in tumor formation has not been determined. Multiple transcript variants for this gene exist. [provided by RefSeq, Jul 2008] (NCBI Entrez Gene Database, 994)

Genes (27):
USP50 CDC14A CHEK1 CDC25B MAPK14 PKN2 MELK FHL3 BTRC PLK1 MKI67 MAPKAPK2 SP1 EGF NFYB ESR1 IER5 CDC25C CDK1 SFN AR CETN2 AURKA CDC25A EGFR
EP300 TP53
